swim bladder bud
Danio rerio, Alliance of Genome Resources curated wild-type expression

Embryonic structure that forms from the anterior gut epithelium at the level of the second somite that then matures to form the swim bladder.

Identifier: ZFA:0005335
Parent terms: is a anatomical entity; is a embryonic structure
Aspect: zebrafish anatomy

Genes expressed here (58):
- slc4a5b (solute carrier family 4 member 5b): (Hatching:Long-pec, RNA in situ); (Pharyngula:High-pec, RNA in situ)
- hoxc4a (homeobox C4a): (Pharyngula:Prim-25, RNA in situ) PMID:21887364
- foxa2 (forkhead box A2): (Hatching:Long-pec, RNA in situ) PMID:24467742; (Hatching:Long-pec, RNA in situ) PMID:19422819
- rab32a (RAB32a, member RAS oncogene family): (Hatching:Long-pec, RNA in situ) PMID:26818140
- wif1 (wnt inhibitory factor 1): (Pharyngula:Prim-25, RNA in situ) PMID:22008465; (Hatching:Long-pec, RNA in situ) PMID:22008465
- rab38b (RAB38b, member of RAS oncogene family): (Hatching:Long-pec, RNA in situ) PMID:26818140
- dnmt3aa (DNA methyltransferase 3 alpha a): (Hatching:Long-pec, RNA in situ) PMID:24509247
- ptch2 (patched 2): (Hatching:Long-pec, RNA in situ) PMID:19422819
- hprt1l (hypoxanthine phosphoribosyltransferase 1, like): (Pharyngula:High-pec, RNA in situ); (Hatching:Long-pec, RNA in situ)
- fat1a (FAT atypical cadherin 1a): (Hatching:Long-pec, RNA in situ) PMID:15749076
- col4a3 (collagen, type IV, alpha 3): (Pharyngula:Prim-25, RT-PCR) PMID:37002899
- col4a1 (collagen, type IV, alpha 1): (Pharyngula:Prim-25, RT-PCR) PMID:37002899
- bmp16 (bone morphogenetic protein 16): (Hatching:Long-pec, RNA in situ) PMID:19951429; (Pharyngula:Prim-25, RNA in situ) PMID:19951429
- myh10 (myosin, heavy chain 10, non-muscle): (Larval:Day 4, RNA in situ) PMID:17474123; (Hatching:Pec-fin, RNA in situ) PMID:17474123; 2 more
- gata6 (GATA binding protein 6): (Hatching:Long-pec, RNA in situ) PMID:15963491
- ihha (Indian hedgehog signaling molecule a): (Hatching:Long-pec, RNA in situ) PMID:19422819; (Hatching:Long-pec, RNA in situ) PMID:21925490
- hgfa (hepatocyte growth factor a): (Pharyngula:Prim-25, RNA in situ) PMID:19035351; (Hatching:Long-pec, RNA in situ) PMID:19035351
- grem2b (gremlin 2, DAN family BMP antagonist b): (Pharyngula:Prim-25, RNA in situ) PMID:20108353
- tagln (transgelin): (Larval:Protruding-mouth, RNA in situ) PMID:17474123; (Larval:Day 4, RNA in situ) PMID:17474123; 2 more
- fignl1 (fidgetin like 1): (Hatching:Long-pec, RNA in situ) PMID:33069857
- wnt2 (wingless-type MMTV integration site family member 2): (Hatching:Long-pec, RNA in situ); (Pharyngula:High-pec, RNA in situ)
- brd2a (bromodomain containing 2a): (Pharyngula:High-pec, RNA in situ) PMID:18402692
- elovl1b (ELOVL fatty acid elongase 1b): (Hatching:Long-pec, RNA in situ) PMID:27078170
- msna (moesin a): (Pharyngula:High-pec, RNA in situ); (Hatching:Long-pec, RNA in situ)
- pbx1a (pre-B-cell leukemia homeobox 1a): (Pharyngula:Prim-25, RNA in situ) PMID:31662245; (Hatching:Long-pec, RNA in situ) PMID:20108353
- tfec (transcription factor EC): (Hatching:Long-pec, RNA in situ) PMID:21932325
- trip11 (thyroid hormone receptor interactor 11): (Hatching:Long-pec, RNA in situ); (Pharyngula:High-pec, RNA in situ)
- foxp1b (forkhead box P1b): (Pharyngula:Prim-25, RNA in situ) PMID:17876603; (Hatching:Long-pec, RNA in situ) PMID:17876603
- cd276 (CD276 molecule): (Hatching:Long-pec, RNA in situ); (Pharyngula:High-pec, RNA in situ)
- mnx1 (motor neuron and pancreas homeobox 1): (Pharyngula:Prim-25, RNA in situ) PMID:19422819; (Hatching:Long-pec, RNA in situ) PMID:21925490; 3 more
- oprd1b (opioid receptor, delta 1b): (Hatching:Long-pec, RNA in situ) PMID:18082336
- tbx2a (T-box transcription factor 2a): (Hatching:Long-pec, RNA in situ) PMID:24130849
- cd151 (CD151 molecule): (Pharyngula:High-pec, RNA in situ); (Hatching:Long-pec, RNA in situ)
- hgfb (hepatocyte growth factor b): (Hatching:Long-pec, RNA in situ) PMID:19035351
- gipc2 (GIPC PDZ domain containing family, member 2): (Hatching:Long-pec, RNA in situ); (Pharyngula:High-pec, RNA in situ)
- foxf1 (forkhead box F1): (Pharyngula:Prim-25, RNA in situ) PMID:21887364
- anxa5b (annexin A5b): (Hatching:Long-pec, RNA in situ); (Pharyngula:High-pec, RNA in situ)
- slc18b1 (solute carrier family 18 member B1): (Hatching:Long-pec, RNA in situ); (Pharyngula:High-pec, RNA in situ)
- im:7148882: (Hatching:Long-pec, RNA in situ); (Pharyngula:High-pec, RNA in situ)
- col4a5 (collagen type IV alpha 5 chain): (Pharyngula:Prim-25, RT-PCR) PMID:37002899; (Hatching:Long-pec, RNA in situ); 1 more
- col4a2 (collagen, type IV, alpha 2): (Pharyngula:Prim-25, RT-PCR) PMID:37002899
- hoxc6a (homeobox C6a): (Pharyngula:Prim-25, RNA in situ) PMID:21887364
- col4a6 (collagen, type IV, alpha 6): (Pharyngula:High-pec, RNA in situ) PMID:23714752; (Pharyngula:Prim-25, RT-PCR) PMID:37002899
- fzd7b (frizzled class receptor 7b): (Hatching:Long-pec, RNA in situ) PMID:19595791
- bhlhe41 (basic helix-loop-helix family, member e41): (Hatching:Long-pec, RNA in situ) PMID:19578937
- vat1 (vesicle amine transport 1): (Pharyngula:High-pec, RNA in situ); (Hatching:Long-pec, RNA in situ)
- fn1a (fibronectin 1a): (Hatching:Long-pec, RNA in situ) PMID:22937010
- foxa3 (forkhead box A3): (Hatching:Long-pec, RNA in situ) PMID:20108353; (Hatching:Long-pec, RNA in situ) PMID:18394596; 1 more
- foxa1 (forkhead box A1): (Hatching:Long-pec, RNA in situ) PMID:21925490; (Hatching:Long-pec, RNA in situ) PMID:21771809
- fgf10a (fibroblast growth factor 10a): (Hatching:Long-pec, RNA in situ) PMID:19422819
- shha (sonic hedgehog signaling molecule a): (Hatching:Long-pec, RNA in situ) PMID:19422819; (Hatching:Long-pec, RNA in situ) PMID:21952238; 1 more
- col4a4 (collagen, type IV, alpha 4): (Pharyngula:Prim-25, RT-PCR) PMID:37002899
- alx4b (ALX homeobox 4b): (Hatching:Long-pec, RNA in situ); (Pharyngula:High-pec, RNA in situ)
- has2 (hyaluronan synthase 2): (Hatching:Long-pec, RNA in situ); (Pharyngula:High-pec, RNA in situ)
- elovl1a (ELOVL fatty acid elongase 1a): (Hatching:Long-pec, RNA in situ) PMID:27078170; (Hatching:Long-pec, RNA in situ); 1 more
- rxrab (retinoid x receptor, alpha b): (Hatching:Long-pec, RNA in situ); (Pharyngula:High-pec, RNA in situ)
- hoxc8a (homeobox C8a): (Pharyngula:Prim-25, RNA in situ) PMID:21887364
- ptch1 (patched 1): (Hatching:Long-pec, RNA in situ) PMID:21925490; (Hatching:Long-pec, RNA in situ) PMID:19422819
